Signature: StemCell_Lim08_50genes
Species: Homo sapiens
Database: GeneSigDB
Description: Table 1 Top 50 most highly upregulated genes (Specific upregulated genes profiles in CD41+ cells) +  Reported; )  not reported. *Publication list supported in supplementary data: Table S1
Tissue: Stem Cell
Study organism: Human
Platform: affy_U133Plus2
Source paper: PMID 18510698, Table11

Genes (50):
ABCC4, AC087590.3, CALD1, CCRL2, CD36, CD9, CDHR1, CLCN4, CTR9, CXCL3, DAAM1, DCBLD2, DNM3, EFCAB13, F2RL2, GABRE, GFI1B, GP1BA, GP5, HEXIM1, HPSE, IRAG1, ITGA2, KALRN, KCNK6,
LMNA, LRP12, LRRC32, LTBP1, LY6G6D, MYLK, NFIB, PDE5A, PLEK, PPIB, PROS1, PSRC1, PTGER3, RAB27B, RGS6, RHAG, SCD, SLC2A3, SLC44A1, SRC, THBS1, TRPC6, UBASH3B, VWF, ZYX
